Organism: Rattus norvegicus
Source: Alliance of Genome Resources disease annotations
Evidence codes: IEA electronic annotation

Associated genes (1):
- Tp73 (tumor protein p73): implicated via orthology, IEA based on TP73 (Hsa)

Disease: primary ciliary dyskinesia 47 and lissencephaly
A primary ciliary dyskinesia characterized by onset of recurrent respiratory infections and respiratory dysfunction caused by defective mucociliary clearance in early childhood and neurologic features, such as impaired intellectual development and central hypotonia, associated with structural brain abnormalities, most notably lissencephaly and thin or absent corpus callosum, that has material basis in homozygous mutation in the TP73 gene on chromosome 1p36. Situs abnormalities have not been reported.
Identifier: DOID:0070760
Synonyms: CILD47; Primary Ciliary Dyskinesia 47; primary ciliary dyskinesia-47 and lissencephaly
Parent terms: is a lissencephaly; is a autosomal recessive disease; is a primary ciliary dyskinesia
